Organism: Canis lupus familiaris
Source: Gene Ontology annotations
Aspect: biological process
Evidence codes: IEA electronic annotation

Genes annotated directly (2):
- ALOX15 (arachidonate 15-lipoxygenase): involved in, IEA
- ALOX5 (arachidonate 5-lipoxygenase): involved in, IEA

GO term: lipoxin biosynthetic process
The chemical reactions and pathways resulting in the formation of a lipoxin. A lipoxin is a non-classic eicosanoid and signaling molecule that has four conjugated double bonds and is derived from arachidonic acid.
Identifier: GO:2001301
Synonyms: lipoxin anabolism; lipoxin biosynthesis; lipoxin formation; lipoxin synthesis
Parent terms: is a fatty acid derivative biosynthetic process
Child terms with annotated genes: lipoxin A4 biosynthetic process (1)
